# Costello syndrome

Organism: Drosophila melanogaster
Source: Alliance of Genome Resources disease annotations
Evidence codes: IEA electronic annotation

A RASopathy characterized by craniofacial dysmorphology, cardiac defects, mild mental retardation, and high birth weight followed by a failure to thrive and developmental delays.

Associated genes (2):
- Ras64B (Ras oncogene at 64B): implicated via orthology, IEA based on RAS1 (Sce)
- Ras85D (Ras oncogene at 85D): implicated via orthology, IEA based on HRAS (Hsa), Hras (Mmu), RAS1 (Sce)

Identifier: DOID:0050469
Synonyms: CSTLO; faciocutaneoskeletal syndrome; faciocutaneoskeletal syndromes; FCS syndrome; FCS syndromes
Parent terms: is a autosomal dominant disease; is a RASopathy; is a Multiple Abnormalities; is a Craniofacial Abnormalities
